# transposable element silencing

Organism: Drosophila melanogaster
Source: Gene Ontology annotations
Aspect: biological process
Evidence codes: IEA electronic annotation; IMP mutant phenotype

Any process that decreases the frequency, rate or extent of transposable element expression. Includes both DNA transposons and retrotransposons.

Genes annotated directly (11):
- aub (aubergine): involved in, IMP PMID:17543859; IMP PMID:17603126
- Hen1 (Hen1 methyltransferase): involved in, IMP PMID:26718004
- Nbr (Nibbler): involved in, IMP PMID:26718004
- papi (papi): involved in, IMP (has input AGO3) PMID:21447556
- piwi (P-element induced wimpy testis): involved in, IMP PMID:15817569; IMP PMID:24658126; IEA
- shu (shutdown): involved in, IMP PMID:22753781
- spn-E (spindle E): involved in, IMP PMID:25239103
- squ (squash): involved in, IMP PMID:17543859
- Tet (Ten-Eleven Translocation (TET) family protein): involved in, IMP PMID:25936838
- tral (trailer hitch): involved in, IMP PMID:21447556
- zuc (zucchini): involved in, IMP PMID:17543859

Further genes annotated to more specific terms (39):
- Panx (Panoramix)
- Hmr (Hybrid male rescue)
- Kots (Kotsubu)
- arx (asterix)
- Su(var)205 (Suppressor of variegation 205)
- tej (tejas)
- Ulp1 (Ulp1)
- Pcf11 (Pcf11 cleavage and polyadenylation factor subunit)
- Setx (Senataxin)
- NSD (Nuclear receptor binding SET domain protein)
- egg (eggless)
- sov (small ovary)
- twin (twin)
- lwr (lesswright)
- CoRest (CoRest)
- mute (muscle wasted)
- AGO3 (Argonaute 3)
- Lhr (Lethal hybrid rescue)
- wde (windei)
- qin (qin)
- lncRNA:flam (flamenco)
- krimp (krimper)
- tapas (tapas)
- nxf2 (nuclear RNA export factor 2)
- Hmt4-20 (Histone methyltransferase 4-20)
- MEP-1 (MEP-1)
- Mt2 (Methyltransferase 2)
- mael (maelstrom)
- Mi-2 (Mi-2)
- Sumo (Small ubiquitin like modifier)
- Su(var)3-3 (Suppressor of variegation 3-3)
- ash1 (absent, small, or homeotic discs 1)
- Nxt1 (NTF2-related export protein 1)
- Fmr1 (Fragile X messenger ribonucleoprotein 1)
- HDAC1 (Histone deacetylase 1)
- Set2 (SET domain containing 2)
- ctp (cut up)
- Su(var)2-10 (Suppressor of variegation 2-10)
- wge (winged eye)

Identifier: GO:0010526
Synonyms: negative regulation of transposition, RNA-mediated
Parent terms: is a negative regulation of gene expression
Regulates: negatively regulates retrotransposition
Child terms with annotated genes: transposable element silencing by heterochromatin formation (32); transposable element silencing by mRNA destabilization (10)
